Organism: Homo sapiens
Source: Probes & Drugs

Targets (4):
- DHFR (dihydrofolate reductase): biochemical pActivity 5.16
- FOLA: biochemical pActivity 5.6
- THYA: cellular pActivity 6.8
- TYMS (thymidylate synthetase): biochemical pActivity 7.58

Compound: PD083958
